nuclear RNA-directed RNA polymerase complex (GO:0031380)
Caenorhabditis elegans, WormEnrichr library Coexpression Predicted GO Cellular Component 2018

Set type: genes predicted for the term from their co-expression with genes already linked to it

Genes (200):
trpp-8, lex-1, klp-18, drh-3, dcaf-1, pgl-2, top-3B, bmk-1, let-716, T05H10.1, mel-28, R06F6.8, vha-7, toe-1, rad-54.L, tcer-1, Y54E2A.4, rbd-1, ptc-1, tra-2, klp-19, mtm-1, jmjd-1.2, rad-50, htp-3,
let-765, sel-2, cls-2, npp-10, smc-5, eel-1, fln-1, R05D3.12, let-363, vars-1, gop-1, iars-2, let-711, apc-1, scc-3, cep-1, mes-3, dna-2, rpn-2, ubr-5, gcn-1, F26F2.7, clk-2, Y45F10D.7, nsun-2,
pad-1, F52C6.3, morc-1, apc-17, ama-1, mtr-4, ythc-2, rgr-1, smg-3, rme-8, cdk-11.1, hsp-90, depd-5, drp-1, nfi-1, uso-1, dis-3, zyg-9, glo-2, tftc-1, lin-13, ngp-1, spd-5, glh-3, psme-4,
nmy-2, rga-3, tag-151, pdpr-1, pmr-1, klp-12, ocrl-1, puf-8, sep-1, sftb-1, M116.5, Y67H2A.7, wrn-1, rcq-5, him-6, mre-11, Y54E10A.11, prg-1, scc-2, smc-4, tim-1, him-1, aspm-1, gro-1, msh-5,
ubr-4, ddb-1, catp-6, atl-1, utp-20, clh-6, teg-4, dcr-1, csr-1, dog-1, emb-4, gly-14, mtrf-1L, msh-2, phka-1, znfx-1, daf-2, rpc-1, abcf-3, gcn-2, rde-1, sas-1, K02F3.12, par-4, sin-3,
rpb-2, atm-1, F54B3.1, smg-1, fbf-2, scc-1, nrde-1, smc-6, cmtr-1, ssl-1, parg-1, dhc-1, xpd-1, ego-1, fcd-2, parp-1, pold-1, cand-1, hrde-1, mars-1, hsp-110, isw-1, hcp-1, nrde-2, sdha-2,
aars-1, rha-2, zim-3, Y53C12B.1, gon-4, trr-1, K04C2.2, F25G6.9, sart-3, spr-5, marc-6, F44E7.4, hira-1, csp-1, chc-1, pole-1, F46F11.1, vps-16, rpoa-2, mog-7, puf-12, nfx-1, mut-14, cua-1, parn-1,
prp-8, rrf-3, met-2, mut-7, gmps-1, osm-3, cin-4, spt-5, vps-15, rtel-1, prde-1, cku-70, tmed-12, cpsf-1, pik-1, wago-1, glp-1, alkb-8, rpoa-1, npp-15, xpo-3, fzo-1, aak-1, eat-3, ddx-19
